Set: MP_INCREASED_LEFT_VENTRICLE_SYSTOLIC_PRESSURE
Species: Mus musculus
Database: MSigDB 2026.2.Mm, Mammalian Phenotype Ontology
Description: increase in the pressure in the left ventricle as the heart contracts and pumps blood into the arteries
Exact source: MP:0003820

Members (8):
Egfr, Fstl3, Nos3, Raf1, S100a1, Slc8a1, Ttn, Wrn
